Organism: Bos taurus
Source: Gene Ontology annotations
Aspect: biological process
Evidence codes: IBA biological aspect of ancestor

Genes annotated directly (2):
- AK9 (adenylate kinase 9): involved in, IBA
- CMPK1 (cytidine/uridine monophosphate kinase 1): involved in, IBA

GO term: CDP biosynthetic process
The chemical reactions and pathways resulting in the formation of CDP, cytidine (5'-)diphosphate.
Identifier: GO:0046705
Synonyms: CDP anabolism; CDP biosynthesis; CDP formation; CDP synthesis
Parent terms: is a pyrimidine ribonucleoside diphosphate biosynthetic process; is a pyrimidine ribonucleotide biosynthetic process; is a CDP metabolic process
